Organism: Nakaseomyces glabratus CBS 138
Source: Gene Ontology annotations
Aspect: molecular function
Evidence codes: IEA electronic annotation

Genes annotated directly: enables, IEA (6):
CAGL0B03597g, CAGL0K01705g, CAGL0K03421g, CAGL0M02981g, GPM1, PGM1

GO term: intramolecular phosphotransferase activity
Catalysis of the transfer of a phosphate group from one position to another within a single molecule.
Identifier: GO:0016868
Synonyms: intramolecular transferase activity, phosphotransferases; phosphomutase activity; phosphotransferase activity, with regeneration of donors, apparently catalyzing intramolecular transfers
Parent terms: is a intramolecular transferase activity
